# congenital dyserythropoietic anemia type Ib

Organism: Homo sapiens
Source: Alliance of Genome Resources disease annotations
Evidence codes: IAGP association of genotype and phenotype

A congenital dyserythropoietic anemia type I that has material basis in homozygous or compound heterozygous mutation in the C15ORF41 gene on chromosome 15q14.

Associated genes (1):
- CDIN1 (CDAN1 interacting nuclease 1): implicated, IAGP

Identifier: DOID:0111397
Synonyms: CDAN1B; CDA, type Ib; CDIN1-RELATED CONDITION; CONGENITAL DYSERYTHROPOIETIC ANEMIA TYPE TYPE 1B
Parent terms: is a autosomal recessive disease; is a congenital dyserythropoietic anemia type I
